GO term: plasma membrane protein complex
Species: Xenopus laevis
Database: Gene Ontology annotations
Description: Any protein complex that is part of the plasma membrane.
Identifier: GO:0098797
Parent terms: is a membrane protein complex; part of plasma membrane
Child terms with annotated genes: voltage-gated sodium channel complex (7); membrane attack complex (7); heterotrimeric G-protein complex (24); sodium:potassium-exchanging ATPase complex (10); voltage-gated calcium channel complex (17); connexin complex (35); voltage-gated potassium channel complex (37); dystrophin-associated glycoprotein complex (14); dystroglycan complex (9); sarcoglycan complex (9); syntrophin complex (2); AP-2 adaptor complex (3); clathrin coat of coated pit (11); Fc receptor complex (2); MHC protein complex (9); NADPH oxidase complex (5); gamma-secretase complex (3); MPP7-DLG1-LIN7 complex (3); plasma membrane signaling receptor complex (27)
Aspect: cellular component
Evidence codes: EXP inferred from experiment; IDA direct assay; IEA electronic annotation

Genes annotated directly (2):
- vangl2.L (VANGL planar cell polarity protein 2 L homeolog): part of, IDA PMID:34806749
- prickle3.L (prickle homolog 3 L homeolog): part of, IDA PMID:34806749; EXP PMID:34806749

Genes annotated directly: part of, IEA (10):
atp12a.L, cacna1c.S, cacna1s.S, cd247.L, cd247.S, ctnna1.L, ctnna1.S, fcrg.L, fcrg.S, itgb1.S

Further genes annotated to more specific terms (207):
atp1b2.L, gjb3.L, itga4.L, kcng2.S, cltb.S, cacng4.S, cacng1.S, kcnf1.L, kcnc3.L, gja4.L, gjb2.L, gjd3.L, kcnc1.S, gng5.L, gngt2l.S, fkbp1a.L, kcna6.L, kcna10.S, aph1a.S, itga8.L, kcna2.L, c8b.L, itga9.L, gja7.S, atp1b1.L,
clta.L, kcna6.S, gjb7.S, scn3b.L, kcnq1.S, gjd4.L, kcnv1.L, kcnf1.S, sgce.S, itga7.L, gja3.S, scn5a.L, scn1b.L, grin2a.L, ap2a1.L, scn3b.S, ap2s1.L, kcnq2.L, gjb5.S, clta.S, gja1.S, itga6.S, kcns1.L, gna11.S, cacnb4.L,
gje1.L, gjb2.S, cacnb4.S, kcng3.L, gja10.L, gja9.L, sspn.S, sgcd.L, cyba.L, mhc2-dba.L, kcnb2.S, sgcg.L, lin7c.L, dag1.S, gng7.S, psen1.L, grin1.S, ncf4.S, gja4.2.S, b2m.S, ncf4.L, mhc2-dab.L, atp1b1.S, cacnb1.L, cd3g.S,
atp1b3.S, grin2b.S, gng4.S, gja3.L, cacng1.L, c8a.L, lin7b.L, lin7c.2.L, gng10.L, itga2b.S, gjb1.L, scn5a.S, gnas.S, sgcb.S, kcnd3.S, kcng3.S, gjb3l.S, hla-dra.L, itga2b.2.L, gja1.L, gjb3l.L, gja8.S, cltcl1.S, kcna1.S, cacng4.L,
dag1.L, sgcz.L, gja4.S, kcna3.L, kcnv2.L, gja5.S, itga8.S, gngt1.L, mhc2-dbb.L, kcna3.S, c8g.S, kcna7.L, cyba.S, gng13.L, gng2.L, sgcz.S, itga4.S, kcna10.L, itga3.L, gng12.S, gabbr1.L, atp1b4.L, gja9.S, scn1a.S, XB5805949.L,
sntg2.L, cacnb2.L, gng8.L, cacna1i.L, gabbr1.S, cltcl1.L, atp4b.S, kcng4.S, kcnc2.S, kcnb1.S, ap2a2.L, itga6.L, grin2c.L, gngt1.S, gng7.L, atp1a1.L, c6.2.L, sntg1.L, kcng2.L, itga2.L, kcng4.L, gjb5.L, grin2a.S, kcnd1.S, gng5.S,
cltc.S, cacnb3.L, itga11.S, c7.S, mhc2-dcb.L, gng13.S, gnaq.L, cacnb1.S, gng12.L, cltc.L, gna14.S, grin2b.L, gngt2l.L, itga5.S, itgav.L, sgca.L, itga5.L, gjb7.L, kcnq1.L, atp1b3.L, gjc2.L, gna11.L, kcns3.S, kcna5.L, kcna1.L,
sgcb.L, grin1.L, gng3.S, sgcg.S, mhc2-daal.L, atp1b2.S, scn1b.S, ncf2.L, cacna1b.S, cacnb2.S, gjc2.S, c6.L, MGC69466.L, mhc2-daa.L, gja8.L, kcna2.S, cacnb3.S, kcnd3.L, atp4b.L, gnas.L, gjc1.L, kcna7.S, gja5.L, gng10.S, chrnb1.L,
cltb.L, mhc2-dma.S, aph1a.L, gjb3.S, XB5805949.S, kcna4.S, c9.L
